Organism: Homo sapiens
Source: Enrichr library Tabula Sapiens
Set type: marker genes of a cell type
Resource: https://tabula-sapiens-portal.ds.czbiohub.org/

Genes (100):
- RPS25 (ribosomal protein S25)
- RPS23 (ribosomal protein S23)
- RPL18A (ribosomal protein L18a)
- CEBPD (CCAAT enhancer binding protein delta)
- RPS7 (ribosomal protein S7)
- RPL21 (ribosomal protein L21)
- FOSB (FosB proto-oncogene, AP-1 transcription factor subunit)
- SOCS3 (suppressor of cytokine signaling 3)
- RPL7 (ribosomal protein L7)
- RPS5 (ribosomal protein S5)
- RPL12 (ribosomal protein L12)
- RPL32 (ribosomal protein L32)
- FAU (FAU ubiquitin like and ribosomal protein S30 fusion)
- RPS20 (ribosomal protein S20)
- RPL9 (ribosomal protein L9)
- RPS19 (ribosomal protein S19)
- RPS27A (ribosomal protein S27a)
- RPL19 (ribosomal protein L19)
- IGFBP5 (insulin like growth factor binding protein 5)
- RPL11 (ribosomal protein L11)
- RPL35 (ribosomal protein L35)
- MT-ND3 (mitochondrially encoded NADH dehydrogenase 3)
- JUND (JunD proto-oncogene, AP-1 transcription factor subunit)
- FTH1 (ferritin heavy chain 1)
- VIM (vimentin)
- EEF1A1 (eukaryotic translation elongation factor 1 alpha 1)
- SPARCL1 (SPARC like 1)
- FOS (Fos proto-oncogene, AP-1 transcription factor subunit)
- RPL28 (ribosomal protein L28)
- MT-ND4 (mitochondrially encoded NADH dehydrogenase 4)
- RPL38 (ribosomal protein L38)
- MT-ATP6 (mitochondrially encoded ATP synthase 6)
- RPL34 (ribosomal protein L34)
- RPL7A (ribosomal protein L7a)
- TPT1 (tumor protein, translationally-controlled 1)
- EGR1 (early growth response 1)
- RPL36 (ribosomal protein L36)
- RPS18 (ribosomal protein S18)
- RPS11 (ribosomal protein S11)
- RPS6 (ribosomal protein S6)
- FTL (ferritin light chain)
- RPLP0 (ribosomal protein lateral stalk subunit P0)
- MT-ND2 (mitochondrially encoded NADH dehydrogenase 2)
- GSN (gelsolin)
- RPL30 (ribosomal protein L30)
- RPL8 (ribosomal protein L8)
- MGP (matrix Gla protein)
- MT-ND1 (mitochondrially encoded NADH dehydrogenase 1)
- RPL29 (ribosomal protein L29)
- ADH1B (alcohol dehydrogenase 1B (class I), beta polypeptide)
- RPS24 (ribosomal protein S24)
- RPS13 (ribosomal protein S13)
- RPL10A (ribosomal protein L10a)
- RPLP2 (ribosomal protein lateral stalk subunit P2)
- RPL13A (ribosomal protein L13a)
- RPL26 (ribosomal protein L26)
- RPS28 (ribosomal protein S28)
- RPS3A (ribosomal protein S3A)
- MT2A (metallothionein 2A)
- RPL23A (ribosomal protein L23a)
- RPS29 (ribosomal protein S29)
- GPX3 (glutathione peroxidase 3)
- MT-CO2 (mitochondrially encoded cytochrome c oxidase II)
- RPS3 (ribosomal protein S3)
- RPS27 (ribosomal protein S27)
- RPL27A (ribosomal protein L27a)
- RPL41 (ribosomal protein L41)
- RPS9 (ribosomal protein S9)
- APOE (apolipoprotein E)
- MT-CO3 (mitochondrially encoded cytochrome c oxidase III)
- RPLP1 (ribosomal protein lateral stalk subunit P1)
- RPS15 (ribosomal protein S15)
- PLA2G2A (phospholipase A2 group IIA)
- RPL35A (ribosomal protein L35a)
- RPL18 (ribosomal protein L18)
- RPS15A (ribosomal protein S15a)
- NACA (nascent polypeptide associated complex subunit alpha)
- RPS2 (ribosomal protein S2)
- RPS21 (ribosomal protein S21)
- RPL37A (ribosomal protein L37a)
- MT-CO1 (mitochondrially encoded cytochrome c oxidase I)
- RPL39 (ribosomal protein L39)
- RPL5 (ribosomal protein L5)
- RACK1 (receptor for activated C kinase 1)
- JUN (Jun proto-oncogene, AP-1 transcription factor subunit)
- C11orf96 (chromosome 11 open reading frame 96)
- RPS8 (ribosomal protein S8)
- RPS4X (ribosomal protein S4 X-linked)
- DCN (decorin)
- RPS14 (ribosomal protein S14)
- APOD (apolipoprotein D)
- CST3 (cystatin C)
- RPL3 (ribosomal protein L3)
- RPL15 (ribosomal protein L15)
- ZFP36 (ZFP36 zinc finger CCCH-type)
- RPL6 (ribosomal protein L6)
- RPS16 (ribosomal protein S16)
- RPL14 (ribosomal protein L14)
- RPL37 (ribosomal protein L37)
- MT-CYB (mitochondrially encoded cytochrome b)

Set: Fat-mesenchymal Stem Cell
